GDP-Man:Man(1)GlcNAc(2)-PP-Dol alpha-1,3-mannosyltransferase activity
Sus scrofa, Gene Ontology annotations

Catalysis of the reaction: a beta-D-Man-(1->4)-beta-D-GlcNAc-(1->4)-alpha-D-GlcNAc-diphospho-di-trans,poly-cis-dolichol + GDP-alpha-D-mannose = an alpha-D-Man-(1->3)-beta-D-Man-(1->4)-beta-D-GlcNAc-(1->4)-alpha-D-GlcNAc-diphospho-di-trans,poly-cis-dolichol + GDP + H+.

Identifier: GO:0004378
Synonyms: GDP-D-mannose:D-Man-beta-(1->4)-D-GlcNAc-beta-(1->4)-D-GlcNAc-diphosphodolichol 3-alpha-mannosyltransferase activity
Parent terms: is a alpha-1,3-mannosyltransferase activity; is a GlcNAc(2)-PP-Dol mannosyltransferase activity
Aspect: molecular function
Evidence codes: IEA electronic annotation

Genes annotated directly (1):
- ALG2 (ALG2 alpha-1,3/1,6-mannosyltransferase): enables, IEA
